# methysergide

Organism: Homo sapiens
Source: DSigDB
Evidence: approved drug, PubChem bioassay activity

Targets (20):
- HTR6 (5-hydroxytryptamine receptor 6): IC50 0.162 uM
- DRD1 (dopamine receptor D1): IC50 0.943 uM; Potency 1.0 uM
- VDR (vitamin D receptor): Potency 28.1838 uM
- HTR7 (5-hydroxytryptamine receptor 7)
- HTR1D (5-hydroxytryptamine receptor 1D)
- HTR2B (5-hydroxytryptamine receptor 2B): IC50 0.000563 uM; Ki 0.00759 uM
- HTR2A (5-hydroxytryptamine receptor 2A): Ki 0.00158 uM; Ki 0.01 uM; IC50 0.013 uM
- MYC (MYC proto-oncogene, bHLH transcription factor)
- HTR1F (5-hydroxytryptamine receptor 1F)
- DRD2 (dopamine receptor D2): IC50 0.807 uM
- DRD3 (dopamine receptor D3): IC50 0.172 uM
- HTR2C (5-hydroxytryptamine receptor 2C): IC50 0.00209 uM; Ki 0.0025 uM
- HTR1E (5-hydroxytryptamine receptor 1E)
- ADRA2B (adrenoceptor alpha 2B): IC50 4.763 uM
- HTR5A (5-hydroxytryptamine receptor 5A)
- AHR (aryl hydrocarbon receptor): AhR Potency (uM) 3.34915 uM
- ADRA2A (adrenoceptor alpha 2A): IC50 1.631 uM
- HTR1B (5-hydroxytryptamine receptor 1B)
- RGS4 (regulator of G protein signaling 4): Potency 18.8876 uM
- ALDH1A1 (aldehyde dehydrogenase 1 family member A1): Potency 3.1623 uM
